Organism: Homo sapiens
Source: ChEA3 tissue library, prostate
Content: genes co-expressed with the factor in samples of this tissue

Co-expressed genes (300):
HAUS5, OGFOD2, PIGBOS1, NKX6-2, RPL13, U47924.6, SRP54-AS1, C6orf47, EMG1, FAM187A, SPAAR, ZFP92, NOL12, MRGBP, AC129778.2, LIAT1, ZNF404, GFER, SLC37A4, XX-CR54.1, TMEM102, RPL23AP52, OR7E38P, EIF2B2, RSU1P2,
TMEM191C, MISFA, C14orf93, PTRH1, MMP24, CCL27, RPP38, NANOS1, ESS2, CHRNA5, ULK4P3, GEMIN7, SIGLEC14, RITA1, PHKG2, RP11-1305N21.3, RP11-529H20.3, ANKRD20A17P, PRMT2IP, SULT1A3, DDX19B, CHRFAM7A, BCDIN3D, TIMM22, LRRC74BNL,
RP1-37E16.12, TTC36, OR7E14P, SNUPN, AC016582.2, CCDC175, TSTD3P, AC000095.12, RP11-402G3.3, SLC17A8, ZNF718, RP3-511B24.5, SPECC1L-ADORA2A, RPL13AP6, THTPA, MRPL46, CENPBD1P, PGP, OVCA2, TUBA8, TCL1B, FAM86EP, AK1, FDX2, JMJD8,
RP3-370M22.8, SLC38A3, ULK4P1, ZSWIM9, WASHC2FP, RP11-561B11.2, RP11-10G12.2, CHMP4A, PYY2, NCOR1P1, CTXN2, CIB2, MYLK4, GINS2, IDI2, NPM1P23, SRA1, RIOX1, AC011043.2, AC011841.1, TREX2, KRT8P47, RPSAP41, THAP7, VDAC1P8,
SLC16A12, CHCHD5, COPS6, DNAJB12, SPNS1, RPL13AP3, DUSP19, KRT42P, ADSL, Z97634.3, EBPL, NUDT7, CABP7, DONSON, OR7E12P, CSPG4P5, TSGA13, RP11-848P1.9, RPL23AP65, RP11-403F21.4, UBE2Q2P16, HOXA6, RP11-848G14.2, EEF2KMT, ORAI1,
ACOT6, HSFY2, ALKBH4, SNF8, RP11-542C16.2, RP11-81A22.5, AAMDC, SMIM2, TMEM223, RP11-215A19.2, CMTM2, SURF2, GPN1, NMT1, RP11-834C11.7, RP11-392E22.5, NUTF2, NKAPP1, PCBP2P1, UGT2B7, HNRNPCP2, RP11-214K3.25, FAM86FP, AD000671.6, GAPDHS,
LAP3, UBE2Q2P6, LILRA5, ULK4P2, AC023908.1, SIX3, MESD, NBDY, SULT1A2, RP11-497H16.7, GOLGA2P2Y, RP11-628J14.1, ZNF705EP, RP11-145E5.5, RP11-340E6.1, FAM110A, MEA1, EEF1DP2, NINJ2, ZNF705A, FBP2, FAM86KP, AC073135.8, CICP6, ALPP,
AC093724.2, CTU1, CTD-2574D22.6, NTMT1, RP11-330M2.4, TRMT2A, HOXA3, TUBBP5, P2RY11, KCNE5, ANKRD19P, YY1, NDUFS6, RP4-614O4.11, ZNF526, RNASEK-C17orf49, CCDC107, RP11-343C2.7, MT1A, POLD4, HOXB4, AC007228.8, SMURF2P1, RP11-23J9.6, GNB5,
AC004381.8, CTC-484M2.1, CHST4, RPL23AP57, CSH1, CTD-2313N18.7, DBIL5P, CTD-2285G11.1, RP11-290O12.1, RP11-697N18.3, HMGB1P5, NUDT22, SPTLC1P1, MRPS31P4, RP11-69H7.2, DGCR6, PPP1R2P1, ARHGEF39, RP11-212P7.1, AP002884.2, RPL13P6, RP11-77K12.5, OR5BT1P, CTD-2547E10.6, RP11-182J1.14,
ANKRD62P1, FAM187B2P, GLUD1P6, DNASE2, REG3A, AC025263.3, ALPI, AC055876.1, CD72, RP11-15B24.3, FIGNL2, IGKJ2, PCBP2, ZNF600, PIK3R6, PLD5, OR6E1P, DEFB131A, RP11-481L19.3, PFN1P3, RP5-937E21.8, TEX12, GOLGA8M, ALKBH6, RP11-192I24.1,
RP11-506K19.1, YWHAEP1, BMS1P21, RP11-586K12.13, CSH2, ENPP7P7, WHR1B, RP11-382B18.5, RP11-433C9.3, TCP10L, PARP4P3, RP11-1223D19.1, SYNJ2BP-COX16, SIGLEC22P, DEFB109D, LINC00674, COQ10A, RP11-756A22.7, OR7E126P, SUPT4H1, RP13-228J13.10, RPL23AP2, PSMD7, MRPL35P3, PTP4A1P6,
RP11-303G3.6, RP11-403P17.5, RP1-172N19.1, RRP1, RP11-343C2.9, RAB13, RP11-1221G12.2, RP11-113D6.10, DEFB109B, BMS1P7, XX-FW81066F1.2, RP11-404P21.9, WFIKKN2, PPCDC, METTL1, RPL5P9, ESRRAP2, RP11-605P22.1, NRN1L, ANKRD20A1, FAM238A, RP11-795F19.5, LRCOL1, AC005779.2, PHKG1

Transcription factor: HOXB7 (homeobox B7)
